HOXD13 (homeobox D13)
Homo sapiens, ChEA3 tissue library, heart

Content: genes co-expressed with the factor in samples of this tissue

Co-expressed genes (300):
LYPD4 AC133965.1 PCMTD1P7 RP11-179A10.2 RPL31P63 ST13P12 H3-5 NEUROD2 RP11-329N22.2 CTB-96E2.2 PRAC1 MAGEA3 RPL23AP46 RPL23AP31 PCMTD1P2 CIMIP2A PSMC1P10 NEUROD1 FSCN3 RP11-356M20.2 RP11-312J18.5 LDLRAD2 FGFBP1 AC005795.1 HPCA
RP11-290O12.1 NLRP8 RP11-758I14.3 RP1-296G17.3 APOC1P1 RPL23AP57 GPR87 TTC22 SNX6P1 KRT18P23 CRH RP11-38O23.4 EIF5AL1 UNC93A CCDC74BP1 FGF23 RPL23AP38 FOXQ1 RPSAP48 NACA4P PITX1 MED15P9 RP11-468E2.2 RNASEK-C17orf49 HOXA13
SNX22 RSPH9 AC009245.3 RNF39 MMACHC RPL23AP61 RP11-510I21.1 CLDN10 SH2D7 B3GNT4 CTD-2192J16.22 HMGB1P47 ATP12A CLUL1 DMRT3 KMO SLC19A1 GPR37L1 TPM4P1 P2RY11 HMGN1P38 TNIP3 ATP6V1C2 TFAP2A C1orf56
EME1 GPR83 GSTA3 DMRT1 DEGS2 CATSPERH KLLN CAPN12 RPL10AP6 MTATP8P1 FOXP3 XCL1 ERN2 S100Z POU5F1B DDTL GRIN3B CXCL14 GTF2IRD1P1 CENATAC RPLP1 RSPO2 GATC RAD9A EIF2S2P3
CST4 RPS3AP46 B3GAT2 P2RX5-TAX1BP3 RP11-367E12.4 PABPC3 SYCE1L CNTD1 DOC2A AC009502.1 RP11-350G24.2 ZBED2 RPL37A RP1-292B18.1 OR7E35P RPS28 RPS19 NKAIN4 PCDHA1 RP11-341N2.5 RPL18AP16 EGFL8 UGT1A8 NCR1 GCC1
GS1-309P15.4 AC007906.1 BRF2 CMTM7 GS1-393G12.13 RPS6P22 CCDC152 RP5-928E24.4 RPS2P7 PDGFA RP11-804M7.1 RPL17-C18orf32 TBCAP1 AP000568.2 SLC30A8 PLD4 HPGD SYCP3 PDZD7 RPL31P61 PAICSP7 DLX6 FUNDC2P2 EGFL6 NAP1L1P3
RPS14 CLDN22 DLX5 S100A14 WNT16 PRICKLE4 PROSER2 SNRPB2 SPAG8 MC5R DMRTA2 RPL36A SST CTD-2062F14.2 PNRC2P1 TBCA SCML2P1 CABP7 RPS27A RNASE9 SNRPF RPS23 KARS1P3 RPL31P11 RPS3
OR10W1 FIMP1 RP11-324H7.1 GGACT TMEM229A C5orf63 ZNF736P9Y RP11-972K6.1 DLX4 NECTIN4 RP11-1099M24.7 PFDN4 RP11-734E19.1 TMEM92 RP11-561B11.2 DEFA6 CENPW RPS27P29 NUDT17 NR1I3 TXNDC17 RP11-849F2.10 CLEC1B RPL34P18 CTSE
CCN6 NOG CASKIN1 HMGB1P5 AMZ2P1 LRRC75A FAM133DP RP11-529J17.3 AL928654.7 TREH DPP10 RPA3 RPL38 RPL12P13 PRRG3 AC004980.8 RP11-435I10.4 RPL37 RPL34 TRMT112 AJAP1 GATA3 SLC6A15 HOXD11 RP1-190J20.2
KLK2 BEX5 NODAL OR7A17 GJB1 IL18BP ECEL1P2 EPSTI1 PTRHD1 TNFSF15 TBCAP3 TMEM79 SDR16C5 MCMDC2 PCDHA12 CLVS1 GLCCI1 TVP23A TOMM20L HTR5A RPS6KA6 RPS2P55 RPS26 SEM1 KCNJ3
NSUN5P2 EEF1A1P25 XAGE2 CAMLG RPL27A RP11-112J1.1 KCNK12 RPL41 CALY PCDH11Y CETN3 RPS10P20 PHLDA2 TNP1 ZNF428 IQCF5 RP11-630I5.1 RP3-445O10.1 SNRPG RPL31 COMMD6 SETD6 RP11-655M14.4 OR8B7P RP11-49K24.6
RP1-212G6.4 RPS16P8 RPL35A GGTLC2 TFPI2 AGBL5 NPB CPN1 DPPA3 GPRC6A POLR2E RPL21P134 RIMS2 PTCD1 RP11-131K17.1 NSA2 HOXC11 RP11-164H5.1 RP3-393E18.1 GPR62 SUPT3H SMLR1 CD72 BOLA2 AC009961.2
